# SERPINA10

Organism: Homo sapiens
Source: Harmonizome dataset Pathway Commons Protein-Protein Interactions
Set type: interacting protein
Association: protein-protein associations from low-throughput or high-throughput protein-protein interaction data
Measurement: association by data aggregation

serpin peptidase inhibitor, clade A (alpha-1 antiproteinase, antitrypsin), member 10. The protein encoded by this gene belongs to the serpin family. It is predominantly expressed in the liver and secreted in plasma. It inhibits the activity of coagulation factors Xa and XIa in the presence of protein Z, calcium and phospholipid. Mutations in this gene are associated with venous thrombosis. Alternatively spliced transcript variants have been found for this gene.[provided by RefSeq, May 2010] (NCBI Entrez Gene Database, 51156)

Genes (6):
F10, F9, HNF1A, HNF4A, PIAS3, PSMB7

Link: http://www.ncbi.nlm.nih.gov/gene/51156
